PMC10216727__F2
Homo sapiens, Harmonizome dataset PFOCR Pathway Figure Associations 2024

Role and function of FOXM1 in pulmonary fibrosis (Pathway Figure Optical Character Recognition, )

Study: PMC10216727
Link: https://pfocr.wikipathways.org/figures/PMC10216727__F2.html
Set type: pathway
Association: protein-pathway associations extracted from figures in published literature
Measurement: association by literature curation

Genes (11):
PLK1, OTUB1, STAT3, FGF2, MMP2, ZEB1, ACTA2, TNF, CCNB1, SMAD3, CCND1
